TG(22:1(13Z)/20:4(5Z,8Z,11Z,14Z)/18:4(6Z,9Z,12Z,15Z))
Homo sapiens, Harmonizome dataset HMDB Metabolites of Enzymes

Link: http://www.hmdb.ca/metabolites/HMDB51742
Set type: metabolite
Association: protein-metabolite associations by manual literature curation
Measurement: association by literature curation

Genes (34):
- APOA1 (apolipoprotein A1)
- APOA4 (apolipoprotein A4)
- APOA5 (apolipoprotein A5)
- APOB (apolipoprotein B)
- APOC3 (apolipoprotein C3)
- APOE (apolipoprotein E)
- CD36 (CD36 molecule (CD36 blood group))
- CEL (carboxyl ester lipase)
- CES1 (carboxylesterase 1)
- CETP (cholesteryl ester transfer protein)
- CPT1A (carnitine palmitoyltransferase 1A)
- CPT1B (carnitine palmitoyltransferase 1B)
- CPT2 (carnitine palmitoyltransferase 2)
- DGAT1 (diacylglycerol O-acyltransferase 1)
- DGAT2 (diacylglycerol O-acyltransferase 2)
- LIPA (lipase A, lysosomal acid type)
- LIPC (lipase C, hepatic type)
- LIPE (lipase E, hormone sensitive type)
- LIPF (lipase F, gastric type)
- LIPG (lipase G, endothelial type)
- LPL (lipoprotein lipase)
- MGLL (monoglyceride lipase)
- MOGAT1 (monoacylglycerol O-acyltransferase 1)
- MOGAT2 (monoacylglycerol O-acyltransferase 2)
- MOGAT3 (monoacylglycerol O-acyltransferase 3)
- MTTP (microsomal triglyceride transfer protein)
- P4HB (prolyl 4-hydroxylase subunit beta)
- PLB1 (phospholipase B1)
- PNLIP (pancreatic lipase)
- PNLIPRP1 (pancreatic lipase related protein 1)
- PNLIPRP2 (pancreatic lipase related protein 2 (gene/pseudogene))
- PNPLA3 (patatin like domain 3, 1-acylglycerol-3-phosphate O-acyltransferase)
- PNPLA4 (patatin like domain 4, phospholipase and triacylglycerol lipase)
- SLC27A1 (solute carrier family 27 member 1)
